# NADPH binding

Organism: Homo sapiens
Source: miEAA, miRPathDB GO Molecular function mature

microRNAs (2):
hsa-miR-589-5p hsa-miR-144-5p
